Kinase: MAP3K19 (mitogen-activated protein kinase kinase kinase 19)
Species: Homo sapiens
Database: KEA3, prePPI library
Content: binding partners predicted by PrePPI

Interacting proteins (280):
PRKCB, MYLK2, CDKL4, DZANK1, CCDC39, MYLK, NEK4, FGFR2, RPS6KA2, DAPK1, GSK3B, WDR38, CCNI2, EGFR, EP300, TSSK6, HIPK3, DAW1, STK32B, CSNK2A3, PRKD1, PEAK1, KALRN, MAP3K8, PIM3,
ROCK2, IQUB, DNAI7, FAM81B, CAMKK2, ROCK1, CSNK1G3, MAPK15, PXK, PRKCE, MUSK, ASB12, CAMKK1, HYDIN, SFN, NIM1K, RET, PDPK1, MAST4, CFAP107, ERBB3, MYLK3, STK25, STK31, ZDHHC17,
LIMK1, AKT2, PRKAR1B, MAP2K7, MAP3K2, MAP3K1, HIPK4, SCYL1, ANKK1, PAK4, LRRC46, JAK1, CSNK1G1, VRK3, PLK1, GRK4, PRKCZ, CIT, RPS6KC1, CDKL1, TSSK1B, CAMKV, STKLD1, CHUK, NEK8,
CDKL3, YWHAZ, CSNK2A1, EPHA4, STAT1, NLK, AKT3, PRKX, MAP3K13, PRKACG, OXSR1, PRKCI, PHKG1, MKNK1, CSNK1G2, RPS6KA6, WNK3, BRCA1, STK36, PRKD3, NEK5, GRK7, MAPK12, MAPKAPK2, CCNY,
MAPK8, PNCK, PSKH2, STK4, PRKACB, PKN3, MKNK2, LIMK2, MAP2K1, ARMC3, CFAP43, GNAO1, AAK1, C6orf118, CCNP, CAMK2A, PIK3R4, PSKH1, ALK, MAP4K1, MAPK1, MAP2K2, FANK1, RPS6KL1, EPHB6,
SRC, PRKCA, BMPR1B, TNNI3K, CAMK1D, MARK2, PAK1, AK7, GRK1, MAP3K21, RPS6KB1, MAP3K3, ILK, ACVR2B, EPHA10, ASB14, PRKCG, MAP3K11, PRKY, DCLK1, EPHA5, PRKCQ, ABL2, TSSK3, GRK2,
TRIB1, TRIB3, CCND3, ACVR1B, PRKG2, ASB15, RND2, BMX, YWHAQ, NEK3, PAK2, CSNK2A2, APP, TAOK1, RBM45, MINK1, CAMK1, DRC1, IGF1R, PRKG1, TSSK2, MYLK4, STK3, PRKAR2B, DNAAF6,
MDH1B, MAPK4, IKBKE, STK32C, IRAK1, CCNE1, WDR54, EFCAB6, NEK11, YWHAE, CDK5R1, NWD1, RPS6KA4, GSK3A, MAPK6, ATM, CDK2, SPAG17, PHKG2, EPHA8, PRKAR2A, MAPK3, TRIO, DCLK2, MAP3K4,
MAPKAPK5, PLK3, PRKACA, PRKCD, SRPK2, CATSPERD, STK32A, AKT1, PDPK2P, DNAI3, MAP3K5, CCNB1, GUCY2F, ULK2, CNTD1, MAK, ERN2, WNK2, CSNK1A1, C1orf87, CDK9, PRKAA1, SLC9C2, VWA3A, DYRK3,
CFAP52, BRAF, PPP1R27, DAPK2, AURKC, STK40, PDGFRB, LATS1, SCYL3, VWA3B, CSNK1E, NEK9, ACVR1C, DNAI1, CLXN, STK33, SPEG, STK11, KSR1, JAK3, CHEK1, NEK6, AMHR2, PTK6, NEK10,
SIK1, CCND1, AURKA, DYRK1B, MAST1, GRK5, MAP3K14, CFAP126, PPFIA2, PDGFRA, MAP3K10, IRAK4, MAP3K7, DNAAF1, FYN, EFHB, DNAI2, LATS2, NRBP2, MARK4, PKN1, CDK1, PLK5, COBL, EPHA6,
CSNK1A1L, CCNG2, CDKL2, CCND2, GNA14
